# Electron Transport Chain(Mus musculus)

Organism: Mus musculus (genes given as human orthologs)
Source: Harmonizome dataset WikiPathways Pathways 2014
Set type: pathway

Genes (93):
- NDUFA2 (NADH:ubiquinone oxidoreductase subunit A2)
- NDUFV2 (NADH:ubiquinone oxidoreductase core subunit V2)
- COX7B (cytochrome c oxidase subunit 7B)
- COX4I1 (cytochrome c oxidase subunit 4I1)
- MT-CO1 (mitochondrially encoded cytochrome c oxidase I)
- MT-ND4L (mitochondrially encoded NADH 4L dehydrogenase)
- MT-CO2 (mitochondrially encoded cytochrome c oxidase II)
- NDUFS8 (NADH:ubiquinone oxidoreductase core subunit S8)
- NDUFA3 (NADH:ubiquinone oxidoreductase subunit A3)
- UQCR11 (ubiquinol-cytochrome c reductase, complex III subunit XI)
- COX6B1 (cytochrome c oxidase subunit 6B1)
- NDUFS7 (NADH:ubiquinone oxidoreductase core subunit S7)
- NDUFB4 (NADH:ubiquinone oxidoreductase subunit B4)
- SCO1 (synthesis of cytochrome C oxidase 1)
- NDUFV1 (NADH:ubiquinone oxidoreductase core subunit V1)
- NDUFC1 (NADH:ubiquinone oxidoreductase subunit C1)
- SDHC (succinate dehydrogenase complex subunit C)
- NDUFB8 (NADH:ubiquinone oxidoreductase subunit B8)
- COX15 (cytochrome c oxidase assembly factor COX15)
- NDUFB7 (NADH:ubiquinone oxidoreductase subunit B7)
- ATP5PB (ATP synthase peripheral stalk-membrane subunit b)
- SDHA (succinate dehydrogenase complex flavoprotein subunit A)
- SDHD (succinate dehydrogenase complex subunit D)
- COX6A2 (cytochrome c oxidase subunit 6A2)
- UQCRFS1 (ubiquinol-cytochrome c reductase, Rieske iron-sulfur polypeptide 1)
- MT-ATP6 (mitochondrially encoded ATP synthase 6)
- COX8A (cytochrome c oxidase subunit 8A)
- UQCRQ (ubiquinol-cytochrome c reductase complex III subunit VII)
- ATP5F1C (ATP synthase F1 subunit gamma)
- NDUFS3 (NADH:ubiquinone oxidoreductase core subunit S3)
- SURF1 (SURF1 cytochrome c oxidase assembly factor)
- MT-ND1 (mitochondrially encoded NADH dehydrogenase 1)
- ATP5PF (ATP synthase peripheral stalk subunit F6)
- NDUFB10 (NADH:ubiquinone oxidoreductase subunit B10)
- ATP5MF (ATP synthase membrane subunit f)
- COX7A2 (cytochrome c oxidase subunit 7A2)
- COX7A1 (cytochrome c oxidase subunit 7A1)
- NDUFA5 (NADH:ubiquinone oxidoreductase subunit A5)
- NDUFA6 (NADH:ubiquinone oxidoreductase subunit A6)
- NDUFB2 (NADH:ubiquinone oxidoreductase subunit B2)
- NDUFA9 (NADH:ubiquinone oxidoreductase subunit A9)
- NDUFS4 (NADH:ubiquinone oxidoreductase subunit S4)
- ATP5MC2 (ATP synthase membrane subunit c locus 2)
- UQCRB (ubiquinol-cytochrome c reductase binding protein)
- UQCRC2 (ubiquinol-cytochrome c reductase core protein 2)
- MT-ND4 (mitochondrially encoded NADH dehydrogenase 4)
- MT-CO3 (mitochondrially encoded cytochrome c oxidase III)
- NDUFA1 (NADH:ubiquinone oxidoreductase subunit A1)
- MT-ND2 (mitochondrially encoded NADH dehydrogenase 2)
- NDUFC2 (NADH:ubiquinone oxidoreductase subunit C2)
- NDUFS1 (NADH:ubiquinone oxidoreductase core subunit S1)
- COX6A1 (cytochrome c oxidase subunit 6A1)
- NDUFA10 (NADH:ubiquinone oxidoreductase subunit A10)
- ATP5MG (ATP synthase membrane subunit g)
- NDUFA12 (NADH:ubiquinone oxidoreductase subunit A12)
- NDUFS2 (NADH:ubiquinone oxidoreductase core subunit S2)
- UQCRC1 (ubiquinol-cytochrome c reductase core protein 1)
- ATP5PO (ATP synthase peripheral stalk subunit OSCP)
- UQCR10 (ubiquinol-cytochrome c reductase, complex III subunit X)
- ATP5F1A (ATP synthase F1 subunit alpha)
- SLC25A5 (solute carrier family 25 member 5)
- NDUFB9 (NADH:ubiquinone oxidoreductase subunit B9)
- MT-ND3 (mitochondrially encoded NADH dehydrogenase 3)
- ATP5MC3 (ATP synthase membrane subunit c locus 3)
- NDUFA8 (NADH:ubiquinone oxidoreductase subunit A8)
- SLC25A27 (solute carrier family 25 member 27)
- SDHB (succinate dehydrogenase complex iron sulfur subunit B)
- ATP5F1D (ATP synthase F1 subunit delta)
- COX7A2L (cytochrome c oxidase subunit 7A2 like)
- MT-ND6 (mitochondrially encoded NADH dehydrogenase 6)
- UCP2 (uncoupling protein 2)
- NDUFV3 (NADH:ubiquinone oxidoreductase subunit V3)
- COX17 (cytochrome c oxidase copper chaperone COX17)
- COX5A (cytochrome c oxidase subunit 5A)
- NDUFB5 (NADH:ubiquinone oxidoreductase subunit B5)
- COXFA4 (cytochrome c oxidase associated subunit FA4)
- NDUFA7 (NADH:ubiquinone oxidoreductase subunit A7)
- ATP5IF1 (ATP synthase inhibitory factor subunit 1)
- COX11 (cytochrome c oxidase copper chaperone COX11)
- UCP3 (uncoupling protein 3)
- MT-ND5 (mitochondrially encoded NADH dehydrogenase 5)
- NDUFB3 (NADH:ubiquinone oxidoreductase subunit B3)
- SLC25A14 (solute carrier family 25 member 14)
- DMAC2L (distal membrane arm assembly component 2 like)
- NDUFS6 (NADH:ubiquinone oxidoreductase subunit S6)
- NDUFAB1 (NADH:ubiquinone oxidoreductase subunit AB1)
- ATP5F1B (ATP synthase F1 subunit beta)
- NDUFB6 (NADH:ubiquinone oxidoreductase subunit B6)
- MT-CYB (mitochondrially encoded cytochrome b)
- SLC25A4 (solute carrier family 25 member 4)
- UCP1 (uncoupling protein 1)
- ATP5PD (ATP synthase peripheral stalk subunit d)
- ATP5MC1 (ATP synthase membrane subunit c locus 1)

Link: http://www.wikipathways.org/instance/WP295_r79459
